# ISX (intestine specific homeobox)

Organism: Homo sapiens
Source: ChEA3 tissue library, circulatory
Content: genes co-expressed with the factor in samples of this tissue

Co-expressed genes (300):
TAAR5, KRTAP19-3, OR2T5, OR2T29, KRTAP6-3, AC011513.3, KRTAP20-4, OR2T34, TPRX1P1, OR51G1, TRAV25, IFNA14, TRBV25OR9-2, SLC6A18, RP11-1H8.6, KIF2B, CRYGB, OR1M1, OR4K14, RP1-81D8.5, OR4X1, OR56A1, TRAV7, MSGN1, KRTAP4-4,
OR4A11P, OR8B8, GLYCAM1, CYCTP, DNM1P49, HMHB1, IFNA10, KRTAP9-8, OR7D4, REG3G, RP1-281E18.1, RP11-168J5.2, RP11-408E5.4, RP11-51L5.7, RP11-805L22.1, SOCS2P1, TRIM77BP, ZCCHC13, RP11-513D4.3, OR10G1P, CATSPER4, MRM3P1, OR2Y1, PADI6, IQCF5,
SPPL2C, OR5BS1, RP11-1166P10.8, SNX3P1Y, OR3A5P, AC007908.1, SETD6P1, OR51S1, OR13H1, OR51A7, OR52E2, RP11-88L20.1, OR5A1, OR7G3, RP11-3M1.3, HNRNPMP2, DEFB118, ZNRF4, GJB1, TCP11X1, PRM2, VN1R40P, OR4D6, CXorf66, OR51A4,
OR2T3, KCNK16, TEKTL1, OR4S2, RP1-200G19.1, OR5D18, FEZF1, KRT76, OR8K5, CST9, FAM181A, KRTAP10-2, TM4SF5, HTR1A, KRTAP10-8, OR4B1, RP11-293B20.2, KIR2DL1, OR14A2, IGHV1OR21-1, BPIFB2, KLK12, NEUROG3, MRGPRG, ATOH1,
ACTRT2, CLDN25, FAM236A, OR13A1, AC104451.2, OR4S1, IGHV3OR16-15, ANHX, OR5V1, RP11-216M21.9, CYP2A7P1, KRT33A, CDX4, OR8G1, KRT85, OR52A1, KRT71, FRG2EP, OR10H5, NXF2, VN1R4, OR2G3, FCN2, LMX1A, MRGPRX1,
KRTAP10-4, CCT8L2, KRTAP16-1, KIR2DL3, HOXD12, TRIM42, OLIG3, EIF4E1B, LGALS16, OR10D3, KIR3DL3, SLC6A19, OR6V1, DEFB126, INS, CPXCR1, RETNLB, MORC1, CRYGC, S100A7P3, CBY2, OR4K17, OR5J2, ZNF648, OR5AU1,
COL6A5, RP11-583F24.4, OR8B4, OR4D10, OR52E4, TRAV1-1, GLYATL3, OR13C2, OR4L1, OR4D9, RP11-529P9.1, OR1G1, OR10G8, AC004899.3, OR51D1, FAM47A, LRRC52, RP5-859I17.3, OR10P1, LINC02572, RFX6, DEFB119, FGF4, OR56A3, TGIF2LX,
RNF17, PGLYRP3, SLC22A12, MS4A18, ALOX15P2, TMEM247, LRFN2, GRXCR1, OR6B2, WFDC10A, TFAMP2, TGM6, OR2AJ1, ALPI, ZNF971P, NEUROG1, RP11-257I8.1, SPMIP7, MAS1L, OR4M1, CRHR1, PCDH8, RP11-1137G4.4, GPR31, OR11G2,
TUBA3GP, NLRP4, RP11-351O2.2, RP11-1033H12.3, LRIT1, OR52K2, UMOD, NUP210P1, ADGRA1, PITPNM3, SLC22A24, OR10H4, PRG3, NKX6-3, PRSS56, TRAV29DV5, MYF6, SLC22A7, PSKH2, AVPR1B, ADRA1B, CPLX2, TGIF2LY, SEMG2, MAGEB4,
GSTA3, CLRN2, OR2A14, PCARE, OR6B1, DSCR4, H4C7, HTR3D, NPVF, AC254560.1, PRAMEF12, GARIN5B, GOT1L1, NEU2, OR14K1, OR4H12P, BPIFA1, USH1C, CRCT1, TBATA, HERC2P3, GPR25, LCN8, OR2L5, TMEM174,
OR52A4P, SERPINA4, AL022345.11, SIGLEC29P, LCE4A, FAM30B, SCP2D1, KRTAP10-7, DRD3, OTOL1, OR6K2, ABCG8, TGM7, LCN9, OR3A1, OR56B3P, MUC22, SPATS1, PIEZO2, DKK2, IFNA2, OR4K13, OR3A4P, KRTAP24-1, CLEC6A,
RBBP8NL, SPATA31D1, KRTAP4-11, SPATA31E3P, OR9I1, POU2AF2, GPR149, OR8A1, TMEM202, PDHA2, SPINK2, IGLV3-9, OCM2, KRTAP10-11, AC084121.17, OR51J1, PRSS3P3, RTL4, OR5P3, MC3R, TRPC7, OR51F2, OLFM3, IL25, SLCO6A1
